Pathway: Quinapril Metabolism Pathway
Species: Homo sapiens
Database: SMPDB, Enrichment Map gene sets
Identifier: SMP0000596

Genes (1):
ACE
